Compound: zopiclone
Species: Homo sapiens
Database: DSigDB
Evidence: PubChem bioassay activity

Targets (2):
- S1PR3 (sphingosine-1-phosphate receptor 3)
- SLC5A7 (solute carrier family 5 member 7)
